GO term: snoRNA release from pre-rRNA
Species: Aspergillus nidulans FGSC A4
Database: Gene Ontology annotations
Description: The release of snoRNA from pre-rRNA.
Identifier: GO:1990417
Parent terms: is a rRNA processing
Aspect: biological process
Evidence codes: IEA electronic annotation

Genes annotated directly (1):
- has1 (ATP-dependent RNA helicase HAS1): involved in, IEA
